# aspartate kinase activity

Organism: Saccharomyces cerevisiae S288C
Source: Gene Ontology annotations
Aspect: molecular function
Evidence codes: EXP inferred from experiment; IBA biological aspect of ancestor; IDA direct assay; IEA electronic annotation; IMP mutant phenotype; RCA reviewed computational analysis

Catalysis of the reaction: L-aspartate + ATP = 4-phospho-L-aspartate + ADP + H+.

Genes annotated directly (1):
- HOM3 (aspartate kinase): enables, IMP PMID:10509015; EXP PMID:14623312; EXP PMID:15358146; IDA PMID:18626862; 8 more

Identifier: GO:0004072
Parent terms: is a phosphotransferase activity, carboxyl group as acceptor; is a amino acid kinase activity
